Kyphomelic dysplasia
Homo sapiens, Enrichr library Rare Diseases AutoRIF ARCHS4 Predictions

Set type: genes associated with a disease
Resource: https://amp.pharm.mssm.edu/geneshot/

Genes (200):
SMTN TPM4 MYO1B KDELR2 PPIB GLUD1 HDLBP SERPIND1 SDF4 MYO1E RAB11FIP5 ITGB1 TMEM214 CSPG4 POFUT2 ADIPOR2 ITGA3 TTYH3 MYH9 PVR ARFGAP1 FNDC3B BPNT2 CTNNA1 UAP1
ATRN SH3PXD2B COPG1 RTKN ZC3H7B ACTN4 ADGRG6 CAPNS1 ANXA5 BCAR1 CHPF CRTAP CSRP1 CANX C4A TM9SF3 PDIA6 SUPT6H EIF4G1 RHOC ACTN1 APP S100A16 NOMO1 BMP1
NDST1 C3 INF2 PTPRK GANAB ST3GAL4 OSMR CD151 CALR KIF1C PLOD1 NFE2L1 ALDH4A1 PFKP ASPH RPN1 TRIO ADAM15 ITGB5 ATP13A3 AMBP CALU LRP5 LAMC1 ACADVL
MAP4 SEC14L2 TMEM63B LRRC59 DAG1 TEAD1 P4HB NUCB1 ITIH2 SEC61A1 SLC16A3 ATP1A1 KIRREL1 PAH MLEC CDC42EP1 SMG5 NIBAN2 TIMP2 RHBDF1 TF NID1 SNX33 MYO1C SLC39A14
FGL1 SHB SLC39A7 CLIC4 POFUT1 SYDE1 BACE2 GALNT2 AKT1 SLC12A4 CHPF2 SERPINF2 IER3 SH3BP4 MAFK MOGS SERPINA3 EPS8L2 ANKRD52 PC COL18A1 MGAT4B CDC42BPB LAMB2 ERF
A2M TNFRSF12A NOMO2 MELTF CHST3 LMNA RHOB SQSTM1 PXDC1 POR CNOT12 SURF4 TRIM47 YKT6 TM9SF4 SHC1 NT5E MYOF ADAM9 SND1 CERS2 ABL1 GJB1 FSTL3 PLOD3
TPD52L2 CAPN2 PTTG1IP IPO7 TWF1 CENPB SLC4A2 PLXNB2 GNG12 EXT2 ITIH3 SPTBN1 FLNB RUSF1 PROC NAGLU TNS3 LGALS3BP ITGA2 SEPTIN10 TM4SF1 RRBP1 PYGB GIPC1 FN1
C2orf72 F2 KIFC3 MMP14 APOH PTPN11 PCYT2 ERRFI1 EPHA2 BOK NOP9 ZDHHC5 PDIA4 SLC38A3 FKBP10 PKM CLUH SDC4 AGT FGFRL1 OAF CTNND1 LAMB1 FURIN CDK2
